# LMX1A (LIM homeobox transcription factor 1 alpha)

Organism: Homo sapiens
Source: ChEA3 tissue library, osteoblast
Content: genes co-expressed with the factor in samples of this tissue

Co-expressed genes (300):
AC006326.3, CTD-2037K23.1, RP11-107P7.6, CYP4F44P, RP11-515C16.1, UGT2B28, GOLGA5P1, RP11-630H24.3, SOX14, TRBV7-7, AC009892.2, AC079907.1, AC138623.1, BCRP6, DUXAP3, KRT18P43, RBMY1F, RP11-104D21.2, RP11-10F11.3, RP11-191L9.5, RP11-393B14.2, RP11-488I4.2, RP11-507F16.1, RP11-812E19.13, ELOCP12,
ELOCP6, TRAPPC2P7, VN1R65P, AF228730.5, CTB-49A3.1, DHFRP2, FLT1P1, HMGN2P22, LOC401913, MED13P1, MTND1P17, OR4A21P, RHAG, RP11-12N13.2, RP11-368M16.8, RP11-399L7.3, RP11-424I3.1, RP11-463J7.3, RPL12P5, RPSAP65, RP11-158I3.1, MARK2P5, OSBPL9P4, UBE2WP1, TRAJ42,
ADAM2, MTCO3P20, TMPRSS11E, OR51A8P, ZNF965P, OR7A15P, RAB28P1, RP11-496B10.1, TRAJ16, FRG2IP, OR4C7P, RP11-3K16.1, RP11-639F1.2, AC009541.1, HMX2, CTD-2396E7.7, LL22NC03-88E1.17, GU182352.1, IGHV1-3, FAM30B, MTCO2P31, IGLV6-57, MTCYBP29, OR4A5, RBMY1J,
RP11-427E4.1, RP11-98P2.1, GUCA2B, GSG1L2, PRSS29P, OR5M13P, RNF19BPY, OR2W5, OR6C64P, RP1-101K10.4, KRT126P, RP11-134L4.2, CETN1, RPS23P6, RP11-759A9.2, TEX47, OR7E145P, RP11-358D17.1, BCL9P1, RP11-404F10.5, CTD-2651C21.3, RP11-247I13.6, LYZL2, AC073476.1, INSM2,
RP11-263C16.2, RP11-321E2.8, RP11-321E2.9, AC004022.8, SIGLEC22P, OR4C48P, RP5-1128N12.2, PKP4P1, RP11-229C3.4, RP11-580P21.1, RP11-476I15.6, SNX18P23, DEFB105A, RP11-432M8.9, OR4F15, CKS1BP7, LGALS7, RP11-690D19.1, CTD-2014B16.1, RPA2P2, TUBB8P4, OR1E3, RP11-693I21.1, RPL19P18, UGT2B27P,
DEFB118, GSTA9P, RP11-583F24.3, POTEM, RP1-249H1.3, PRAP1, AC055733.1, KRTAP10-2, OR1D3P, RP11-521C20.1, IL23R, TEX13D, OR2AK2, ZNF648, RP11-218F4.2, CTB-25J19.1, AC010412.1, AC022405.1, RP11-270C12.3, AMMECR1LP1, MTATP6P9, RP11-716D19.1, SSX2, RP11-508N22.6, CFAP141,
RP11-603J24.7, OR2T35, RP3-344J20.3, PNLIPRP2, KRTAP10-12, DEFB4B, RP11-662I13.1, FEM1AP3, LUZP6, ACTR3BP2, RP11-633G11.1, TCEAL5, AC006335.11, CRYBA1, TRIM43B, GAPDHP51, RP11-169D4.3, SEMG2, CTB-70D19.1, BORCS7-ASMT, SATL1, SERPINA2, LCE1E, RPSAP14, HNRNPH1P2,
HBA1, GPR149, CICP11, RPL23AP36, OLFM3, RP11-549A6.1, KRTAP4-4, CH17-124M20.1, C7orf33, AC007969.5, IGLV2-23, MLIP, RP5-1055C14.6, OR7C2, UGT1A10, NPM1P30, RPS23P1, REM2, RP11-10G12.1, LHX3, IGLVIV-66-1, MEIG1, TARM1, RPS3AP47, FAM24A,
U82671.8, RPL7P61, RP11-38C17.1, LRRC26, PDE6C, LGALS4, RP1-190J20.2, HMGN2P31, TAAR4P, CEACAMP9, SYCE1L, RP11-210H10__A.1, APOC3, AC138517.5, TRIM60, CLK3P2, DNAJB5P1, SLC22A10, MYT1, PRR23C, RP11-134E15.2, OR7E156P, RP11-123C21.1, KCNJ16, OTOL1,
ZNF101P1, IL22RA2, RP11-3L10.3, PRYP3, IGHD, RP4-539M6.18, WNT10A, RPL7P1, RP11-398J16.1, ETF1P3, RP11-613M5.2, C19orf81, GCNT1P5, RAB44, SNX18P14, SMARCE1P3, AF013593.1, CHCHD4P4, MRPL15P1, PIGFP2, OTOP2, RPS27P15, RP11-83J16.1, BNIP3P27, KRT18P50,
RP5-1107A17.2, RPS24P8, MSMB, RP11-641C17.4, RPL31P49, AQP4, RP11-1016B18.1, DRD5, RPL31P61, TOPAZ1, OR4F17, LCE1C, RP13-726E6.2, MTND2P8, RP11-33I11.3, OR1I1, CALHM6, IGLV2-5, PRR23A, RPL17P2, RP11-844G16.1, RP4-789D17.4, OR10Q2P, RP11-629B11.4, PRAMEF33,
POU2F3, IGFL1, EEF1DP4, RP11-345F18.1, RPSAP67, B3GALT1, C2orf78, RP1-59B16.1, SLCO1B1, SUMO2P17, ATP5MC1P4, RP11-478C6.4, GNGT2, HNRNPA1P3, LRAT, FKBP4P6, AC087499.5, ADGRE1, GOLM2P1, RP11-62C3.10, DNAJC19, RP11-151G12.2, AC090498.1, AC010150.1, GKAP1
